metatropic dysplasia
Saccharomyces cerevisiae S288C, Alliance of Genome Resources disease annotations

A spondyloepimetaphyseal dysplasia characterized by short limbs with limitation and enlargement of joints, usually severe and progressive kyphoscoliosis, severe platyspondyly, and severe metaphyseal enlargement that has material basis in heterozygous mutation in the TRPV4 gene on chromosome 12q24.11.

Identifier: DOID:0111514
Synonyms: metatrophic dysplasia; metatropic dwarfism; metatropic dysplasia 1; metatropic dysplasia type 1
Parent terms: is a autosomal dominant disease; is a spondyloepimetaphyseal dysplasia; is a Dwarfism
Evidence codes: IEA electronic annotation

Associated genes (1):
- YVC1 (Yvc1p): implicated via orthology, IEA based on TRPV4 (Hsa)
